Organism: Sus scrofa
Source: Gene Ontology annotations
Aspect: molecular function
Evidence codes: IBA biological aspect of ancestor; IEA electronic annotation

Genes annotated directly (1):
- APOC3 (apolipoprotein C3): enables, IBA; IEA

GO term: high-density lipoprotein particle receptor binding
Binding to a high-density lipoprotein receptor.
Identifier: GO:0070653
Synonyms: HDL receptor binding; high-density lipoprotein receptor binding
Parent terms: is a lipoprotein particle receptor binding
